Organism: Rattus norvegicus
Source: Rat Genome Database disease ontology annotations
Evidence codes: ISO sequence orthology

Genes annotated directly (2):
- Cacna1a (calcium voltage-gated channel subunit alpha1 A): ISO from ClinVar
- Cacna1c (calcium voltage-gated channel subunit alpha1 C): ISO from OMIM; ISO from ClinVar PMID:25260352

Disease: neurodevelopmental disorder with hypotonia, language delay, and skeletal defects with or without seizures
An autosomal dominant intellectual developmental disorder characterized by behavioral abnormalities and developmental delay ranging from mild-to-moderate impaired intellectual development with expressive language delay to severly impaired intellectual development, severe hypotonia with delayed walking or inability to walk, and poor or absent speech that has material basis in heterozygous mutation in the CACNA1C gene on chromosome 12p13.33.
Identifier: DOID:0070536
Synonyms: NEDHLSS
Parent terms: is a autosomal dominant intellectual developmental disorder; is a bone disease; is a epilepsy; is a Language Development Disorders; is a Muscle Hypotonia
